GOLT1B (Homo sapiens): relations recorded in MSigDB transcription factor motif sets

GOLT1B has its expression controlled by HIF1A; MEF2A; STAT1.